atrial septum morphogenesis
Macaca mulatta, Gene Ontology annotations

The developmental process in which atrial septum is generated and organized. The atrial septum separates the upper chambers (the atria) of the heart from one another.

Identifier: GO:0060413
Synonyms: interatrial septum morphogenesis
Parent terms: is a cardiac septum morphogenesis; part of cardiac atrium morphogenesis; part of atrial septum development
Child terms with annotated genes: atrial septum primum morphogenesis (4); atrial septum secundum morphogenesis (1)
Aspect: biological process
Evidence codes: IEA electronic annotation

Genes annotated directly: involved in, IEA (9):
HEY2 GATA4 BMPR2 TGFB2 ISL1 TBX20 NOTCH2 NKX2-5 ZFPM1

Further genes annotated to more specific terms (2):
ACVR1, SOX4
